Organism: Mus musculus
Source: miEAA, miRWalk GO mature

microRNAs (10):
mmu-miR-17-5p, mmu-miR-20a-5p, mmu-miR-214-3p, mmu-miR-216a-5p, mmu-miR-217-5p, mmu-miR-21a-5p, mmu-miR-205-5p, mmu-miR-19b-3p, mmu-miR-486a-5p, mmu-miR-18a-5p

microRNA set: GO0061002 negative regulation of dendritic spine morphogenesis
